Phenotype: mRNA destabilization
Species: Danio rerio
Database: ZFIN single-gene phenotypes, by affected structure or process
Description: Any process that decreases the stability of an mRNA molecule, making it more vulnerable to degradative processes. Messenger RNA is the intermediate molecule between DNA and protein. It includes UTR and coding sequences. It does not contain introns.
Identifier: GO:0061157
Parent terms: is a negative regulation of gene expression; is a regulation of mRNA stability; is a RNA destabilization; is a positive regulation of mRNA catabolic process
Aspect: biological process

Genes whose perturbation gives this phenotype (1):
- ptgfrna (prostaglandin F2 receptor inhibitor a): (decreased occurrence) ptgfrna<ya2189/ya2189> ZDB-PUB-161227-1
